B3GALT2 (Homo sapiens): relations recorded in MSigDB transcription factor motif sets

B3GALT2 has its expression controlled by AR; ATF2; E4F1; ESR1; FOXA1; FOXA2; FOXO4; GATA1; GCM1; IRF1; JUN; LEF1; MAX; MEIS1; MYB; MYC; MYCN; MYOD1; NF1; NR3C1; PITX2; POU3F1; REPIN1; RFX1; RORA.
B3GALT2 has its expression controlled by SMAD3; SOX9; SRY; TAL1; TCF3; TCF4; UBP1; VDR; ZBTB18.